# establishment of cell polarity

Organism: Bos taurus
Source: Gene Ontology annotations
Aspect: biological process
Evidence codes: IBA biological aspect of ancestor; IEA electronic annotation

The specification and formation of anisotropic intracellular organization or cell growth patterns.

Genes annotated directly (1):
- STK11 (serine/threonine kinase 11): involved in, IEA; IBA

Genes annotated directly: involved in, IBA (5):
- CDC42 (cell division cycle 42)
- PARD3 (par-3 family cell polarity regulator)
- PRKCI (protein kinase C iota)
- RHOU (ras homolog family member U)
- RHOV (ras homolog family member V)

Genes annotated directly: involved in, IEA (10):
ALPK2 ARL14 CLASP1 CLASP2 CRB2 EPHB1 MARK2 PHLDB2 PRICKLE1 RAB11FIP2

Further genes annotated to more specific terms (42):
- UBXN2B (UBX domain protein 2B)
- ENKD1 (enkurin domain containing 1)
- MYO9A (myosin IXA)
- SYNE4 (spectrin repeat containing nuclear envelope family member 4)
- AMOT (angiomotin)
- GJA1 (gap junction protein alpha 1)
- SAPCD2 (suppressor APC domain containing 2)
- SIPA1L3 (signal induced proliferation associated 1 like 3)
- FBF1 (Fas binding factor 1)
- GPSM2 (G protein signaling modulator 2)
- LLGL1 (LLGL scribble cell polarity complex component 1)
- AMOTL1 (angiomotin like 1)
- AMOTL2 (angiomotin like 2)
- MISP (mitotic spindle positioning)
- SPDL1 (spindle apparatus coiled-coil protein 1)
- HTT (huntingtin)
- DYNLT1 (dynein light chain Tctex-type 1)
- ZW10 (zw10 kinetochore protein)
- MOS (MOS proto-oncogene, serine/threonine kinase)
- TRAF3IP2 (TRAF3 interacting protein 2)
- NHERF1 (NHERF family PDZ scaffold protein 1)
- PKHD1 (PKHD1 ciliary IPT domain containing fibrocystin/polyductin)
- PAFAH1B1 (platelet activating factor acetylhydrolase 1b regulatory subunit 1)
- KAT5 (lysine acetyltransferase 5)
- MSN (moesin)
- NDE1 (nudE neurodevelopment protein 1)
- NSFL1C (NSFL1 cofactor)
- SKA3 (spindle and kinetochore associated complex subunit 3)
- NDEL1 (nudE neurodevelopment protein 1 like 1)
- SH3BP1 (SH3 domain binding protein 1)
- SKA1 (spindle and kinetochore associated complex subunit 1)
- MAPRE1 (microtubule associated protein RP/EB family member 1)
- FERMT1 (FERM domain containing kindlin 1)
- SKA2 (spindle and kinetochore associated complex subunit 2)
- MYO18A (myosin XVIIIA)
- FRMD4B (FERM domain containing 4B)
- FRMD4A (FERM domain containing 4A)
- NDC80 (NDC80 kinetochore complex component)
- SCRIB (scribble planar cell polarity protein)
- RHOA (ras homolog family member A)
- ARHGEF2 (Rho/Rac guanine nucleotide exchange factor 2)
- HDAC3 (histone deacetylase 3)

Identifier: GO:0030010
Synonyms: cell polarization
Parent terms: is a establishment or maintenance of cell polarity
Child terms with annotated genes: establishment of lymphocyte polarity (2); establishment of cell polarity involved in ameboidal cell migration (3); establishment of spindle orientation (25); establishment of monopolar cell polarity (8); establishment of bipolar cell polarity (1); establishment of epithelial cell polarity (13)
